CCR chemokine receptor binding
Homo sapiens, Harmonizome dataset GO Molecular Function Annotations 2025

Interacting selectively and non-covalently with a CCR chemokine receptor. (Gene Ontology, GO_0048020)

Link: http://amigo.geneontology.org/amigo/term/GO:0048020
Set type: molecular function
Association: gene-molecular function associations from curated gene annotations
Measurement: association by literature curation

Genes (44):
CCL1, CCL11, CCL13, CCL14, CCL15, CCL16, CCL18, CCL19, CCL2, CCL20, CCL21, CCL22, CCL23, CCL24, CCL25, CCL26, CCL27, CCL3, CCL3L1, CCL4, CCL4L1, CCL5, CCL7, CCL8, CCR2,
CCRL2, CNIH4, CREB3L4, CX3CL1, CXCL13, DEFB1, DEFB103A, DEFB106A, DEFB109B, DEFB110, DEFB114, DEFB130A, DEFB130B, DEFB4A, MSMP, NARS1, NES, XCL1, XCL2
